proline-rich
Homo sapiens, Harmonizome dataset Phosphosite Textmining Biological Term Annotations

Set type: biological term
Association: protein-biological term associations by occurrence of biological term in abstracts of publications describing phosphosite on protein
Measurement: association by text-mining

Genes (263):
ABI1, ABL1, ACLY, ADAM12, ADAM15, AKT1, AKT1S1, AMPH, APBB1, APP, AQP2, AR, ARHGAP31, ARHGEF2, ARHGEF7, ASAP1, ATP1A1, BAD, BCAR1, BCL2, BCL2L11, BDKRB2, BTK, BUB1B, CABYR,
CACNA1C, CACNB2, CAMK2B, CANX, CARHSP1, CASKIN1, CASP6, CAVIN1, CBL, CBLB, CBLC, CCND1, CD28, CD3E, CD6, CDC25C, CDH1, CDK5, CDK5R1, CDKN1A, CDKN1B, CEBPB, CFL1, CIB1, CREBBP,
CRK, CSF1R, CTTN, CXCR4, DAB1, DAB2, DCP1A, DGKA, DLG2, DLG4, DLGAP5, DNM1, DNM2, DOK2, DSTN, EEF2, EEF2K, EGFR, EIF2AK2, EIF2B5, EIF4EBP1, EIF4ENIF1, ELK1, ENAH, EPHB1,
ESR1, EVL, F3, FBXW7, FGD1, FOS, FOXC2, FOXO3, FSCB, FYN, GAP43, GAREM1, GJA1, GJA4, GPHN, GPSM3, GPX1, GRB10, GRB2, GRIA1, GRM5, GSK3A, GSK3B, H3-3A, HCLS1,
HHEX, HSF1, HSF4, HSP90B1, HSPB6, HTT, IFNAR2, IGFBP1, IKBKB, IKBKG, IL2RB, IRF3, IRS1, ITGB3, ITGB3BP, JDP2, JUN, KCNA3, LASP1, LAT, LCK, LCP2, LIMK1, LMTK1, LTB4R,
MAP2, MAP2K1, MAP2K2, MAP2K4, MAP3K11, MAP4, MAP4K1, MAPK1, MAPK14, MAPK15, MAPK3, MAPK6, MAPK8, MAPKAPK2, MAPT, MARCKS, MAVS, MAX, MAZ, MBP, MCM2, MEF2C, MET, MITF, MIXL1,
MOS, MUC1, MVB12A, MYB, MYBL2, MYC, MYL12B, MYOD1, NCF1, NCF2, NEDD4, NEFH, NEFL, NEFM, NFKB1, NFKBIA, NOS3, NR3C1, NR4A1, NTRK2, OXSR1, PAK1, PCYT1A, PDCD6IP, PDGFRA,
PDPK1, PFN2, PGR, PIK3C2A, PIK3R3, PIM1, PLA2G4A, PLCG1, PLK1, PLSCR1, POLR2A, PPP1R12A, PPP1R1A, PPP1R1B, PRB1, PRH1, PRH2, PRKCI, PSEN1, PTK2, PTK2B, PTK6, PTPN12, PTPRA, PXN,
RAF1, RAPGEF1, RARA, RASGRF2, RB1, REL, RELA, RIMS1, RPS6, RPS6KB1, RPS6KB2, RUFY1, RUNX2, RXRA, SF1, SGK1, SH2D2A, SH3BP2, SHANK3, SHC1, SIRPA, SKAP1, SKAP2, SLBP, SLC12A1,
SLC12A2, SLC12A3, SLC6A3, SMAD3, SNCA, SOS1, SRC, SRR, STAP2, STAT3, STAT5A, STAT5B, STATH, STK39, STMN1, STMN3, SULT4A1, SYK, SYN1, SYNGAP1, TAB1, TESK1, TGFB1I1, TH, THEMIS2,
TMPO, TNFRSF1A, TNK2, TNNI3, TNNT2, TOP2A, TP53, TSPYL2, TTN, VAV1, WAS, WNK1, ZAP70
